# TG(20:2n6/18:1(9Z)/20:4(8Z,11Z,14Z,17Z))

Organism: Homo sapiens
Source: Harmonizome dataset HMDB Metabolites of Enzymes
Set type: metabolite
Association: protein-metabolite associations by manual literature curation
Measurement: association by literature curation

Genes (34):
APOA1 APOA4 APOA5 APOB APOC3 APOE CD36 CEL CES1 CETP CPT1A CPT1B CPT2 DGAT1 DGAT2 LIPA LIPC LIPE LIPF LIPG LPL MGLL MOGAT1 MOGAT2 MOGAT3
MTTP P4HB PLB1 PNLIP PNLIPRP1 PNLIPRP2 PNPLA3 PNPLA4 SLC27A1

Link: http://www.hmdb.ca/metabolites/HMDB53402
